Kinase: MAP3K3 (mitogen-activated protein kinase kinase kinase 3)
Species: Homo sapiens
Database: KEA3, Cheng.PPI library
Content: binding partners compiled by Cheng and colleagues

Interacting proteins (175):
CAPZB, RPS27L, TUBB2B, WNK1, DNAJB1, LIMA1, HSP90AA1, GAB1, SPAG9, CCT6A, MAP2K5, SQSTM1, RAI14, TUBB3, TRAF7, CHUK, BAG5, DNAJB4, IARS1, CCT3, H4C1, MYO1A, MCC, URI1, TUBA1C,
IQGAP2, MYH9, RCAN1, CCT7, PPP2R1A, VBP1, HSPA9, PRKDC, ST13P4, TOM1L1, IQGAP1, RUVBL2, CAPZA1, MAP3K7, VIM, NUDC, YWHAE, TCF4, EEF1A2, PFKL, TIMM50, BRCA1, HSPA2, TUBA3C, TUBB4A,
PDRG1, HSPA8, RPL23, GNB2, DBN1, MYO1B, CCT8, PPP2R1B, DNAJA1, RIPK1, TFG, STUB1, FLNA, IKBKG, BAG2, TUBA1A, HSPA5, ST13, MYO1D, HSPA6, CLTC, RUVBL1, PPP1CA, ZBTB16, DNAJA3,
LGALS7, RPS27A, FASN, PFDN1, C1QBP, CCAR2, PFDN4, SPTAN1, VCP, SCIN, RNF126, PFDN6, UACA, VWF, SLC25A5, CALM1, GNAI3, MYH10, MYL12A, SCRIB, UBB, ACTG1, MAP3K2, SUGT1, NEDD4,
UXT, ATP5F1A, ACTN4, UBL4A, PPP2CA, HSPA4, MARK2, TCP1, XPOT, HSPA1L, HAX1, MAP3K5, PFDN2, TMOD3, PYGM, YWHAH, MATR3, PHGDH, ALK, CNOT9, AIFM1, PPP1R12A, GNAI2, RPS16, TUBB6,
MARS1, SMARCC2, MYO6, DLG1, CAD, PLOD1, AKAP8L, DNAJC7, SEC16A, BCL7B, IKBKB, COPS5, PFDN5, MPRIP, CCT5, S100A7, CORO1C, MYL6, RPS27, RPAP3, LYN, MYO1C, SPTBN1, YWHAZ, CCT2,
YWHAB, UBA52, TRAF6, GNB1, DDB1, S100A8, HNRNPH1, PRKACA, NEDD4L, TUBB, CFL2, NFKBIA, YWHAQ, PIH1D1, CCT4, SMURF1, CPVL, YWHAG, SCO2, CDC37, SLC25A6, GAPDH, MYLK2, PPP1CC, EPPK1
